Transcription factor: BRD2 (bromodomain containing 2)
Species: Homo sapiens
Database: TransmiR v3, literature

Repressed microRNAs (3):
- hsa-mir-143: PMID 19273269
- hsa-let-7a: PMID 19273269
- hsa-mir-15b: PMID 19273269
